Organism: Homo sapiens
Source: DSigDB
Evidence: PubChem bioassay activity

Targets (7):
- ESR1 (estrogen receptor 1): Potency 61.1306 uM; ER Potency (uM) 61.1306 uM
- CYP19A1 (cytochrome P450 family 19 subfamily A member 1): Potency 68.5896 uM
- CYP2C19 (cytochrome P450 family 2 subfamily C member 19): Potency 12.5893 uM
- AR (androgen receptor): Potency 48.5577 uM
- CYP2C9 (cytochrome P450 family 2 subfamily C member 9): Potency 5.0119 uM
- CYP1A2 (cytochrome P450 family 1 subfamily A member 2)
- KCNH2 (potassium voltage-gated channel subfamily H member 2): Potency 8.9125 uM

Compound: fenofibrate
